# Alcohol-Related Disorders

Organism: Homo sapiens
Source: DisGeNET, all sources
Class: Mental or Behavioral Dysfunction

Score 0.3 or more (5):
- ALDH2 (aldehyde dehydrogenase 2 family member)
- CYP2E1 (cytochrome P450 family 2 subfamily E member 1)
- NPY (neuropeptide Y)
- NPR1 (natriuretic peptide receptor 1)
- CARTPT (CART prepropeptide)

Score 0.1 to 0.3 (48):
- AVPR1B (arginine vasopressin receptor 1B)
- CASP8 (caspase 8)
- SLC29A1 (solute carrier family 29 member 1 (Augustine blood group))
- GGT1 (gamma-glutamyltransferase 1)
- ADH1B (alcohol dehydrogenase 1B (class I), beta polypeptide)
- ADH1C (alcohol dehydrogenase 1C (class I), gamma polypeptide)
- ADH4 (alcohol dehydrogenase 4 (class II), pi polypeptide)
- CTNNA2 (catenin alpha 2)
- ESRRG (estrogen related receptor gamma)
- GCKR (glucokinase regulator)
- GRK5 (G protein-coupled receptor kinase 5)
- KCNJ6 (potassium inwardly rectifying channel subfamily J member 6)
- MICB (MHC class I polypeptide-related sequence B)
- BRAP (BRCA1 associated protein)
- NRXN1 (neurexin 1)
- MBNL2 (muscleblind like splicing regulator 2)
- SEMA3A (semaphorin 3A)
- STAG3 (STAG3 cohesin complex component)
- KLF12 (KLF transcription factor 12)
- IGSF9B (immunoglobulin superfamily member 9B)
- PPP1R16B (protein phosphatase 1 regulatory subunit 16B)
- FAM162A (family with sequence similarity 162 member A)
- UTP20 (UTP20 small subunit processome component)
- HAPSTR1 (HUWE1 associated protein modifying stress responses)
- ARL15 (ARF like GTPase 15)
- RHBDL2 (rhomboid like 2)
- MREG (melanoregulin)
- PECR (peroxisomal trans-2-enoyl-CoA reductase)
- PLGRKT (plasminogen receptor with a C-terminal lysine)
- FSTL5 (follistatin like 5)
- ANKS1B (ankyrin repeat and sterile alpha motif domain containing 1B)
- PKNOX2 (PBX/knotted 1 homeobox 2)
- LHPP (phospholysine phosphohistidine inorganic pyrophosphate phosphatase)
- SLC39A8 (solute carrier family 39 member 8)
- FTO (FTO alpha-ketoglutarate dependent dioxygenase)
- CSRNP3 (cysteine and serine rich nuclear protein 3)
- NCALD (neurocalcin delta)
- AGBL4 (AGBL carboxypeptidase 4)
- C15orf32 (chromosome 15 putative open reading frame 32)
- IGSF22 (immunoglobulin superfamily member 22)
- SERINC2 (serine incorporator 2)
- CCSER1 (coiled-coil serine rich protein 1)
- STX18-AS1 (STX18 antisense RNA 1 (head to head))
- LINC02268 (long independently transcribed non-coding RNA 2268)
- LINC01818 (long independently transcribed non-coding RNA 1818)
- LINC02661 (long independently transcribed non-coding RNA 2661)
- AOX3P (aldehyde oxidase 3, pseudogene)
- AOX3P-AOX2P (AOX3P-AOX2P readthrough, transcribed pseudogene)

Score below 0.1, mostly text-mined (1):
DDX53

UMLS: C0236664
